# GO0030199 collagen fibril organization

Organism: Homo sapiens
Source: miEAA, miRWalk GO mature

microRNAs (47):
- hsa-let-7c
- hsa-let-7c-5p
- hsa-let-7d-5p
- hsa-let-7e-5p
- hsa-let-7g-5p
- hsa-miR-1-3p
- hsa-miR-101-3p
- hsa-miR-106a-5p
- hsa-miR-106b-3p
- hsa-miR-10b-5p
- hsa-miR-122-5p
- hsa-miR-1236-3p
- hsa-miR-124-3p
- hsa-miR-128-3p
- hsa-miR-1301-3p
- hsa-miR-133a-3p
- hsa-miR-140-5p
- hsa-miR-141-3p
- hsa-miR-142-3p
- hsa-miR-143-3p
- hsa-miR-148b-3p
- hsa-miR-192-5p
- hsa-miR-193b-3p
- hsa-miR-204-5p
- hsa-miR-20a-3p
- hsa-miR-21-5p
- hsa-miR-218-5p
- hsa-miR-222-3p
- hsa-miR-26b-5p
- hsa-miR-29a-3p
- hsa-miR-29b-3p
- hsa-miR-29c-3p
- hsa-miR-320a-3p
- hsa-miR-324-5p
- hsa-miR-335-5p
- hsa-miR-370-3p
- hsa-miR-375-3p
- hsa-miR-378a-3p
- hsa-miR-455-3p
- hsa-miR-484
- hsa-miR-744-5p
- hsa-miR-877-3p
- hsa-miR-877-5p
- hsa-miR-9-5p
- hsa-miR-940
- hsa-miR-941
- hsa-miR-98-5p
